Gene list: PMC9528698-NIHMS1835045-supplement-Supp Table 11 13.Xlsx-Control TTN-Gene TTN
Species: Homo sapiens
Database: Enrichr library Rummagene kinases
Study: PMC9528698
Set type: gene sets mined from supplementary tables of open-access papers
Resource: https://rummagene.com/

Genes (594):
LRRC14B, DRAP1, SLC2A4, CUBN, SLC24A3, SERPINB8, REEP2, H4C2, LMNA, TNNI3K, RASSF3, TMSB10, GRXCR2, TOGARAM2, RPL13A, NDRG2, STEAP3, RHOT2, TMA7B, TMEM163, JUNB, CCDC13, ORMDL2, SNRPD2, FLT3,
KNG1, TMEM147, MS4A13, NEIL1, NRSN2, GRIN2D, HIGD1B, SBK1, ROBO1, SLC36A2, CHL1, CACNB2, SELENOS, FSHR, SH3BGRL3, ADH1A, KRTAP10-5, SELENBP1, TRIM47, DNAH11, CNTNAP5, ARF5, H4C11, FAM219B, MID1IP1,
SCRN2, PLA2G2A, ISOC1, ELF3, KANK3, IFITM2, BCAM, UQCRB, H4C15, PITPNC1, TMEM63B, CLEC2D, TMED1, SPOCK3, COL4A4, KLHDC8B, SSR4, PITPNM2, SERF2, TMEM51, TCEAL1, CCL2, CNTNAP3B, TMTC2, PDPN,
SLC33A2, EML1, SPC24, CFD, GALNT13, S100A11, GGT1, A2M, EOLA1, STEAP2, HCFC1R1, FBXW8, PFN1, LMTK3, ITPKB, KRTAP10-9, EXPH5, PLCH1, BCL6, COL6A3, MED22, APOE, PHPT1, EPHB2, FBLN5,
POU6F1, MRPL28, PECAM1, ENO4, BCKDK, KRTAP10-10, HSPB1, RPS18, RNF167, POLR2J, PSMA7, NEXMIF, ABCB1, CREB3L1, MSRB1, SAMD10, RPS17, DAZAP2, MS4A5, ARHGEF28, PGM2L1, TM4SF1, EPHX1, H4C16, BAX,
TRABD, PTGIS, SLC1A2, ADGRE5, EOLA2, EVA1A, NFKB2, BANK1, SATB2, CLNK, H4C13, CFTR, C3, RPL34, ATP6V1C2, EDF1, GGT5, RPS15A, CIAO2B, PAQR5, ARHGEF3, ACER2, SLIT2, EIF5A, DGKB,
ARRB2, COL6A2, DNAH3, GMEB1, STAT3, EDA, NIPSNAP3A, GGTLC1, LRRC66, TLL2, MEI4, MANEA, PPP1R1C, LSAMP, MBOAT7, FAM81A, KRTAP10-1, KIFC2, PSME2, LRCH4, PTMS, DIRAS1, NIPAL1, RPL27A, PPARGC1B,
RPL27, DUSP1, ADGRE2, RBFOX1, IGSF8, POLD2, RBM47, H1-0, BMP7, RPL21, ADRM1, SRGN, MGST1, KRTAP10-6, HTRA3, NR4A1, SCN1A, POLR2J3, IL1RAPL2, TEAD2, SLC35F1, LRRTM4, PYGM, ACVR1C, CPNE4,
SEMA4C, PLTP, RPS25, KCNH3, TRMT112, IMP4, MTSS2, G0S2, LAMA5, MAP2K1, ALKBH6, ANAPC2, EXD1, KAZN, ASAP3, ULK3, PSTPIP2, MYL3, MIEN1, SCART1, IFRD2, WFDC10A, S100A16, GML, KRTAP10-2,
COCH, ATAD3C, APOD, SLC29A1, ATAD3A, AK9, MRPL55, DPP6, SGCB, ENKUR, COL6A1, C1R, BSG, RTL8C, RPS14, GPD2, TMEM65, CNTLN, CHPF, EDNRB, IDO1, RABAC1, LRP1, ITGA8, CSMD1,
SAMSN1, LPCAT4, RAB26, TMED9, ATP5ME, PPP1R3C, ATP13A1, GGTLC3, CFAP92, ADH1C, FPGT-TNNI3K, NKAIN2, RUVBL1, PFKM, RTL8B, NOMO2, KRTAP10-4, CAMK4, RASGRP2, BHLHE40, FMNL2, KLF6, PKM, QRFPR, RNF122,
MVP, PES1, GNG11, ADH1B, H4C5, DNASE1L1, CXCL12, KRTAP10-11, ALS2CL, PHEX, MVB12A, FLOT1, CYC1, SLC8B1, MMP15, SRRM3, LDHA, IL17RD, TMA7, SMPD1, IGFBP4, QPRT, B3GAT2, GSS, PFDN5,
STEAP4, HRH2, UROD, RNF187, PLXNC1, DNAJB1, TBX20, H2BC5, CFL1, P3H4, CDH8, H4C6, EEF2K, PLP2, TPM2, TRPC4, CHDH, TRAPPC1, C7, MAPKAPK3, TTYH2, KRTAP10-3, GRK5, KRTAP10-12, SEC61B,
STX4, B2M, ADAM12, ST8SIA1, FAM43A, HDAC10, ABCA7, SIGIRR, CEP85L, EFHC2, ETNPPL, NETO2, GGT3P, CDHR2, SERPING1, PPP1CA, RUNX1, KCNE1, DAPK1, IFITM3, HSPA1B, P4HB, YWHAZ, MAGIX, ADAMTS1,
EPHA6, CORO6, KAT5, SEL1L3, ISG15, ADRB1, ASIC3, PPP1R16A, TCEA3, SEPTIN14, FN1, CA14, H4C4, APOBEC2, CC2D1A, TCEAL9, CDON, CCDC179, FBXO44, ACTG1, IFI27L1, SMYD1, S1PR3, AKAP9, HSDL1,
STPG2, TOM1, TNNT2, ADAMTS20, GALNTL6, RPS27, MARCHF11, ZNF260, CALM3, FTL, CCDC124, H4C8, CKM, TSBP1, RPS29, RPS20, ETS2, RSU1, TLL1, H4C3, ZFP36L2, RP1, PSME1, CCDC106, CELF4,
RAB9B, GABRR1, DSCAM, MYL6, TIMP1, PDE4A, MAP3K14, CPTP, CBX6, CELF5, TAS1R1, TPTE, CFAP100, TMEM258, UQCR11, IFI27, ACTB, CATSPERB, MTCH1, TSHZ2, SEMA5A, NFE2L3, SLC35E4, CNTNAP3C, H4C1,
TMSB4X, ITGA3, RGL2, KCNE4, MTA1, CCDC9B, SELENOK, TRIQK, KCNH5, NUDT4, MAN1C1, ABRA, IDH3B, OPCML, AFAP1, MEIS1, SEMA3A, DHPS, RPLP2, NTM, FANCI, NDUFB9, NR4A3, GEM, CWC25,
SLC12A7, WFDC10B, GALK1, PTMA, PPP1R1A, ATP2C2, ANXA1, SYNM, CYBA, FABP4, SERPINE1, RPL23A, HMG20B, CRIP2, EIF5AL1, RERG, TAC4, IDH2, PLN, RTL8A, CLIC1, ARAF, TFAP2E, UBASH3B, DGKI,
SLC25A39, CNN1, PTCH2, RPL36, GPX3, SPHKAP, ENO3, SPAG16, FOS, CPS1, SLC35B2, H4C9, PYGO1, CENPT, USP26, MGP, CNTNAP3, PSMC3, SUMO3, NKX2-5, EMP3, TOB1, FER1L6, ZNF804B, IFI27L2,
PLAC9, OSGIN1, MAP2K6, ASB10, DUSP2, GIMAP8, SHCBP1, GBX1, POR, SLC4A2, AKR1B1, NALF1, STXBP6, SELENOM, SEC14L5, PNRC1, PMP22, S100A10, GFUS, DHRS1, FABP3, H4C12, LOXL2, MRC2, SLFNL1,
GGTLC2, MYO1E, COL15A1, ACADVL, CISD3, PIAS3, TRERF1, PLAC8L1, HSPB7, CREB3, LITAF, SMTNL2, SERPINF1, COXFA4L2, S100A4, LINGO2, GRIA1, RUSC1, NELFE, MLXIPL, MRPL14, WASF1, PKNOX2, RABGGTA, B4GALNT2,
GAS2, MME, HRH1, SLC25A43, TPTE2, CDH26, CES2, CXADR, ZFAND2B, GLA, BCL11A, TMUB1, SPDYE4, DDX39A, CD63, PIDD1, TENM4, H4C14, BLVRB, GRIK1, PCOLCE, PGAM2, NHERF2, HECW1, MAP3K8,
ABCA6, POLR2J2, NOMO1, KRTAP10-8, POLR2I, GGT2P, PCDHB15, INPP5J, CDH4, VPS35, IL17RB, TESC, MCTP2, PRR11, NOMO3, NIPSNAP3B, PDGFRB, SEC61A1, ATAD3B
